Gene list: PMC4597608-12979 2015 42 MOESM2 ESM.xls-up Q1 Vs Q2-Unnamed 12
Species: Homo sapiens
Database: Enrichr library Rummagene signatures
Study: PMC4597608
Set type: gene sets mined from supplementary tables of open-access papers
Resource: https://rummagene.com/

Labelled up (304):
ZFAND6, ERBB2, NFATC3, TTC39C, WDR41, CRPPA, MARCHF6, ZRANB1, SLC35F2, GTF2H2C, FADS1, NFX1, HUWE1, HIPK2, ELP3, MINDY3, SLC30A7, AEBP2, LRRC37A3, OGDH, LMF2, SMN1, PCNX1, FUT8, ZNF148,
MAP3K5, LRRC37B, LDLRAD4, TRAPPC8, ZBTB44, SRGAP1, WDPCP, TFRC, FAM135A, CNOT2, PABPC3, ARHGAP12, CRIM1, NID2, ZFYVE27, DERL1, CDK8, OMA1, CTBP2, CLASP2, LZIC, RPS3A, GALNT17, SRBD1, TUBGCP4,
PCNX2, SANBR, ERBIN, ARID1B, MYO9B, DYRK1A, DKC1, TPM4, YEATS2, GTF2H2, PABPC1, METTL3, NLK, FBXW4, SNTB2, CCDC91, CSE1L, ASH2L, SETD3, ITGAV, POLA2, CCDC47, DDX12P, UBE2D2, EXOC4,
MIB1, SNX11, TADA2A, PHC3, TMEM181, DENND5B, PITPNB, ATXN10, LRCH3, ACVR2A, ZNF639, KIF17, POPDC1, EML1, RPL27A, HNRNPCL1, ITCH, PIGB, INTS2, TM4SF19, LDAH, KCNQ5, VMP1, TJAP1, ARMH3,
HEATR5A, EXOC6B, ZCCHC7, STT3B, BUD23, GCLM, ZNF484, RAD54L2, RHEB, ACTR10, DMC1, ZMYM2, SEC22A, SCLT1, LEPROTL1, DEPDC1B, RAB3GAP1, CPNE1, CDC14B, HNRNPCL4, FAM169A, PTP4A2, DHTKD1, MED13, FHIP2A,
ATF6, TMEM245, FANCL, MVB12B, CDYL, CAST, SEC24A, NSD2, NFATC2, LRIG1, TRIO, USP53, DDX11L8, PLCB1, ZNF236, ZDHHC20, TRIP12, DCAF6, RPAP2, ARIH1, SLC20A2, BAZ1A, UBA2, UBAC2, EMC3,
EXOC7, PAN3, TIMM23B, ZNF268, EXT2, SNAPC4, SFMBT2, NASP, DDX11, SUCLG2, TTBK2, PI4KA, ASCC3, MKLN1, DAB1, PRKCB, EIF3D, CHST15, PTPRA, REPS1, TRIM24, ZDHHC4, SUSD1, NUP98, RBM33,
NUP155, DYNC2H1, ADK, AAGAB, PLPP4, G3BP1, FBXO7, TSPAN4, EPS15, SYPL1, TIMM23, RB1CC1, SLC35D4, VPS35L, RNFT2, CDC14C, AGTPBP1, TSEN2, UBXN7, STRN, CARHSP1, STX6, TM2D1, EIF2B3, ATAD2,
PGPEP1, ALG8, AFF4, DENND1B, GTF2H2C_2, TM7SF3, NPEPPS, SMN2, TNRC6C, BRWD1, LARP4, QRICH1, TTC13, MBOAT2, ESYT2, CTNNBIP1, DYNC2I1, LRRC37A, RABGGTA, DLG1, DPH7, ICE2, PDS5B, FIP1L1, CPEB3,
IQGAP1, HMGCS1, UBAP2, CD53, CLASP1, HNRNPCL2, ZFX, ABHD2, FHIP2B, UHRF2, MED13L, PRDX3, GDPD5, HNRNPC, TPCN1, SAMD3, TIMMDC1, CDC27, PHEX, SDHAF2, DCAF1, RPL7A, MPHOSPH8, ARHGEF12, PATL1,
ZC3HAV1, LRRC37A2, PTBP3, SETD2, GPHN, KDM1A, BNC2, UBE3A, EXT1, ZNF292, PRKG1, AFAP1, KMT2C, USP22, LRRK2, SLC16A1, TMEM131L, ABCA13, EIF4A2, CDS2, CLN3, PIGN, ILKAP, CCDC134, RSF1,
ATF2, CAPZA1, LIG3, FAM114A2, CS, ZNF277, NUP214, STXBP5, GNB1, XPO1, PIAS2, CARMIL1, FNDC3B, FKBP5, SSH2, ATP2A2, MARK2, ANKLE2, SENP6, ENGASE, TTC27, RBM39, PHIP, GAPDH, INTS4,
FNBP4, ANTXR1, RNF13, RHBDD1
